Regulator: mmu-miR-142-5p
Species: Mus musculus
Database: RegNetwork

Targets (613):
2510009E07Rik, A830018L16Rik, Aard, Abca1, Abcc5, Abcg4, Abi2, Acbd5, Acer2, Acin1, Ackr3, Acot12, Acsl6, Actc1, Actn4, Acvr2a, Adam12, Adamts1, Adamts5, Adgrb3, Aff4, Ahctf1, Ahr, AK129341, Akap8,
Akap9, Amot, Ankib1, Ankrd17, Ap2a1, Apbb3, Apobec4, Arhgap33, Arhgef6, Arid1a, Arid1b, Arid2, Arid4b, Armc8, Arrdc3, Asb3, Asxl2, Atad2, Atg7, Atp1b1, Atrx, Atxn7l2, Baz2a, BC013529, BC031353,
Bcl11a, Bcor, Bnip2, Bod1l, Brd1, Brd4, Brpf3, Btbd1, Btbd10, Btbd7, Btf3, Btf3l4, Btg1, Btg3, Btg4, C77370, Cacna1g, Cadm1, Cadm3, Camk1, Camk2a, Camsap2, Camta1, Capn7, Caprin2,
Carm1, Cask, Cast, Cblb, Cbln4, Cbx3, Ccar1, Ccl7, Ccn1, Ccng2, Ccnl1, Ccpg1, Cd274, Cd69, Cdc37l1, Cdc42, Cdh8, Cdk5, Cdr1os, Celsr2, Cenpt, Cep170, Cep97, Cfap52, Chd9,
Cic, Clasp1, Clasp2, Clcn3, Clint1, Clock, Cnnm4, Cnot11, Cnot6, Cntn1, Cntnap2, Col4a3, Copb1, Cpeb3, Cpne6, Cpsf6, Creb1, Creb3l1, Crebrf, Crk, Csad, Csmd3, Cul2, Cul4a, Cwc25,
Cxadr, Dab1, Dchs1, Dcun1d4, Ddhd1, Ddx5, Dennd10, Dgke, Dhx9, Dio2, Dmd, Dnajc25, Dnajc5b, Dnajc7, Dpy30, Dram2, Dscc1, Dstyk, Dtl, Dusp2, Dynlt1b, E130308A19Rik, Ech1, Egln3, Eif4e3,
Eif5a2, Eif5b, Elavl2, Elavl4, Emc4, Ep300, Epas1, Epha7, Eri1, Esco1, Etaa1, Etl4, Etv1, Exoc6, Eya4, Fam107b, Fam131b, Fam133b, Fam168a, Fam91a1, Fbxl3, Fbxo30, Fbxo7, Fcho2, Ferry3,
Fgf13, Fgf15, Fgf4, Fgg, Fign, Fndc3b, Foxj2, Frmd5, Fryl, Fzd7, Gabpb2, Galnt12, Garem1, Gch1, Gda, Gdnf, Ghr, Glipr1l2, Gm7334, Gml2, Gopc, Gpc6, Gpr88, Gprc5c, Grm7,
Gsk3b, H3f3a, Hdlbp, Herpud1, Hipk1, Hipk2, Hivep2, Hltf, Hmgcll1, Hnf4g, Hnrnpdl, Hnrnph3, Hoxa10, Hoxb6, Hoxd8, Hs2st1, Hs3st3a1, Hycc1, Id2, Ifrd2, Ift43, Ift80, Igf2bp3, Ikzf2, Il1a,
Ilf3, Ipmk, Iqgap1, Isy1, Itga4, Jarid2, Jmjd1c, Jpt1, Kat6b, Kdm3a, Kdm7a, Kif5c, Kit, Kitl, Klf10, Klf11, Klhl14, Klhl9, Klrd1, Kras, Ktn1, Lactb, Lbp, Lcorl, Lhx8,
Lhx9, Lmbrd1, Lmx1a, Lnpep, Lpp, Lrat, Lrguk, Lrig3, Lrp12, Lrp2, Lrrc58, Lrrfip2, Lrrn1, Lsamp, Lsm6, Ltbp3, Luc7l, Ly6f, Lyset, Maml1, Marchf6, Mastl, Mat2b, Mbd2, Mbd3l1,
Mcl1, Mdh1, Mea1, Med1, Med12l, Med13, Med14, Med28, Megf10, Melk, Met, Metap1, Mex3a, Mgat4b, Mia2, Mid1ip1, Mier3, Mif4gd, Mix23, Mmd2, Mmp24, Mnat1, Ms4a6d, Msh6, Mycn,
Myf5, Myo9a, Nalf1, Necab1, Nectin3, Nemf, Neo1, Neto2, Nfat5, Nfia, Nfkbib, Ngly1, Nhlh2, Niban2, Nlrp4b, Nlrp4f, Nol4l, Npas4, Npat, Nr1d2, Nrxn1, Nup205, Nxph1, Ociad1, Odf2l,
Onecut2, Otud4, Otud7b, Otx2, Paip1, Pank3, Pbx1, Pbx3, Pcbp1, Pcbp2, Pcmtd1, Pdcl, Pdgfra, Pdia3, Pdrg1, Pds5b, Pfdn4, Phf20, Phf6, Phip, Pigo, Pik3ca, Pip5k1b, Plagl2, Plekha3,
Plxna2, Pogz, Polr2g, Pou3f1, Pou3f3, Pp2d1, Pparg, Pphln1, Ppip5k2, Ppm1b, Ppm1g, Ppp1r9a, Ppp2r1a, Ppp2r2a, Ppp5c, Prdm16, Prdm2, Prelid3b, Prkra, Prl, Prom1, Prpf4b, Prr9, Prss36, Psg17,
Psma5, Psmg1, Pten, Ptgs1, Ptp4a1, Ptpn2, Qki, Qser1, Rab11a, Rab11fip5, Rab21, Rab6b, Rab8b, Rac3, Rasef, Rassf8, Rb1cc1, Rbbp6, Rbm24, Rbm25, Rbm39, Rbms1, Rc3h2, Rcn2, Relch,
Reps2, Rerg, Retreg1, Rev3l, Rffl, Rgma, Rhoa, Rhoc, Rhoq, Rhot1, Ric8b, Rlim, Rnf128, Rnf150, Rnf169, Rnf185, Rnh1, Rnpc3, Robo1, Rpp30, Rps6ka4, Rps6ka5, Rps6kb1, Rps6kc1, Rraga,
Rrm2b, Rsf1, Rtn1, Rwdd2a, Rybp, Samtor, Sanbr, Sass6, Scarb2, Scfd2, Schip1, Scin, Scn9a, Scoc, Sec61a2, Sel1l3, Selenot, Sema3e, Senp5, Serbp1, Sertad4, Sesn3, Setd1a, Setd2, Setd3,
Sgce, Sgms1, Sh3kbp1, Six2, Skor1, Skp2, Slain1, Slc10a7, Slc12a1, Slc16a12, Slc16a9, Slc17a7, Slc18a2, Slc1a2, Slc23a2, Slc23a3, Slc24a2, Slc25a27, Slc2a13, Slc30a9, Slc39a8, Slc4a4, Slc72a1, Slc7a11, Smarca1,
Smarca2, Smpdl3a, Snrnp48, Snx14, Snx16, Snx6, Soat1, Son, Sorbs2, Sort1, Sox5, Sp2, Sp4, Spcs2, Spen, Spry1, Spsb1, Sptbn1, Sri, Srsf10, Ssx2ip, St7, St8sia1, St8sia2, Stag1,
Stam, Stambpl1, Stau1, Stc1, Stk35, Stk38l, Stt3b, Suco, Surf4, Syncrip, Synj2bp, Syt6, Taf3, Tafa1, Tanc1, Tank, Taok1, Taok2, Tbc1d8b, Tbc1d9, Tbl1xr1, Tcf12, Tcf4, Tead1, Tenm4,
Tent4b, Terb2, Tgfbr2, Thoc2, Tiam1, Tifab, Tlcd4, Tle4, Tm2d1, Tmcc1, Tmed8, Tmem158, Tmem237, Tmem54, Tmod2, Tmprss12, Tmtc1, Tmx3, Tnks2, Tnr, Toe1, Togaram1, Tomm20, Tpbg, Tpp2,
Tppp, Traf3ip3, Trim3, Trip10, Trip11, Trp53inp1, Tsc22d2, Tshz3, Ttc39b, Tut4, U2af2, Uap1, Uba3, Ube2d1, Ube2k, Ube2n, Ube3c, Ube4a, Ubl3, Ubr1, Uchl3, Uimc1, Ulk1, Usp10, Usp24,
Usp48, Usp9x, Uvssa, Uxt, Vmp1, Vps54, Vrk1, Wif1, Wwp1, Xiap, Xk, Xpr1, Ythdf3, Zbtb18, Zbtb37, Zbtb41, Zbtb47, Zc3h13, Zeb2, Zfand3, Zfp148, Zfp275, Zfp36, Zfp451, Zfp462,
Zfp503, Zfp512, Zfp664, Zfp827, Zfpl1, Zfpm2, Zfr, Zfx, Zfyve16, Zfyve21, Zkscan1, Zmat1, Zswim5
